Disease: uterine fibroid
Species: Saccharomyces cerevisiae S288C
Database: Alliance of Genome Resources disease annotations
Description: An uterine benign neoplasm derived from the smooth muscle layer of the uterus.
Identifier: DOID:13223
Synonyms: leiomyoma of corpus uteri; plexiform leiomyoma; UL; uterine fibroids; uterine leiomyoma; uterus fibroma
Parent terms: is a fibroma; is a uterine benign neoplasm; is a leiomyoma
Evidence codes: IEA electronic annotation

Associated genes (4):
- AAH1 (adenine deaminase): implicated via orthology, IEA based on ADA (Hsa)
- BET1 (Bet1p): implicated via orthology, IEA based on BET1L (Hsa)
- SFT1 (Sft1p): implicated via orthology, IEA based on BET1L (Hsa)
- TDA1 (protein kinase TDA1): implicated via orthology, IEA based on DAPK1 (Hsa)
